Organism: Homo sapiens
Source: DisGeNET, all sources
Class: Disease or Syndrome

Score 0.3 or more (1):
- PLAU (plasminogen activator, urokinase)

Score below 0.1, mostly text-mined (6):
PLG, CD34, THBS1, VCL, PRAP1, C10orf55

Disease: Quebec platelet disorder
UMLS: C1866423
